gga-miR-6622-3p
Gallus gallus, miRDB v6.0

Method: targets predicted by MirTarget, scored from 50 to 100; a score above 80 is most likely real

Predicted targets, score 80 to 90 (52):
AR, KLHL25, ADD1, UBE2G1, ELK4, LDLRAP1, NCOR1, TBKBP1, CLDN11, IGDCC3, FOXP4, NOX3, SHOC2, ATP2A3, ANKLE2, SP4, TTYH3, PURA, CRNKL1, CARD19, AGTPBP1, SCML4, HNRNPU, CDC42BPA, HSPA12A,
TMEM47, ATRN, FOXL1, PHC3, AVL9, PTK7, UBE2O, RASL10B, CREB3L1, RGS9BP, MAP1LC3B, XKR6, STC1, WNT11, KIAA0513, LRRC49, LSM12, CYP51A1, CAPN5, PLK4, LOC101752166, ZNF512, TMEM18, ADORA3, FAM20B,
LOC107054798, GSL

Predicted targets, score 90 to 100 (28):
HDAC8, SCRG1, UHRF1, TPH1, NOS1, CAPN1, HECA, IKZF3, ISOC1, ELFN2, DCTN4, DTX3L, GPR35, PLEKHD1, ZNF207, ADRA2B, DDR2L, PDXDC1, GRAMD1B, CCNYL1, LYPD2, ACE, CAPG, ASB13, VPS36,
NTAN1, LOC101752135, TAF4B

Transcript models since retired from RefSeq, score 80 or more (59):
XM_001232443, XM_004935648, XM_004935649, XM_004939343, XM_015272640, XM_015272641, XM_015273251, XM_015273944, XM_015273946, XM_015273947, XM_015273948, XM_015273950, XM_015273951, XM_015279514, XM_015281392, XM_015283508, XM_015283509, XM_015283510, XM_015283511, XM_015283512, XM_015283514, XM_015283515, XM_015283520, XM_015283887, XM_015283889,
XM_015284239, XM_015285766, XM_015285768, XM_015285771, XM_015286577, XM_015287588, XM_015288333, XM_015288338, XM_015288343, XM_015288652, XM_015288654, XM_015289955, XM_015290281, XM_015291057, XM_015293413, XM_015293414, XM_015293415, XM_015294295, XM_015294299, XM_015294874, XM_015294875, XM_015297005, XM_015297006, XM_015297009, XM_015297010,
XM_015299500, XM_015299501, XM_015299502, XM_015299503, XM_015299505, XM_415619, XM_420402, XM_421181, XM_421507
